Gene set: spn-4
Species: Caenorhabditis elegans
Database: WormEnrichr library Gene Interaction Hubs BioGRID 2018
Set type: interaction partners of the named gene

Genes (17):
mrpl-54, sos-1, asd-2, bar-1, dpy-10, vig-1, osr-1, rpl-36, dpy-3, sem-5, unc-15, mrps-18C, ceh-18, let-23, clk-2, C50D2.1, rbm-3.2
